# ZNF33B human tf ARCHS4 coexpression

Organism: Homo sapiens
Source: Enrichr library ARCHS4 TFs Coexp
Set type: genes whose expression correlates most with the named gene across public RNA-seq samples
Resource: http://amp.pharm.mssm.edu/archs4

Genes (299):
ST7L, SLC7A13, SF3A3P2, CDK6, RP11-687F6.4, INSYN2A, RP11-437B10.1, FNTA, HTN1, TMEM265, SLFN12L, RGPD5, RP4-673D20.3, NUGGC, AC009060.1, ANKFN1, PKDREJ, ARID4B, PATE4, GOLGA4, CEP126, NXPE3, BAZ2B, SANBR, AP006285.2,
HTRA4, ZNF583, DERL2, LRPPRC, C2orf92, RABL3, FOXL2NB, MRPL1, PAX3, GPR155, ZNF382, ZNF37A, GYG2P1, KLHL7, DCLRE1C, AL590762.10, TMEM105, SPAG17, BRAF, RP11-307A17.2, TRAPPC11, GPR137C, PCMTD2, AMD1P4, FAM227A,
CHURC1, ZNF197, CTD-3138B18.4, BTF3L4P2, ECI2, DCDC1, AC006116.27, RP11-55J15.2, VAX1, ATF6, F2RL3, LRRC75A, RSF1, IFT88, MBOAT2, PCYT1B, CAGE1, RP3-415N12.1, HECTD2, RBM5, RP4-635E18.9, RP11-1016B18.1, RP11-648O15.1, GDPD4, C3orf70,
RHOJ, HNRNPLL, SLF2, RIC3, PUS7, ZNF440, FSCN2, PPP1R12A, BOD1L1, PARP11, RP11-9J18.1, USP9Y, CACUL1, DYNAP, MYCBP, ACTG1P9, ADAM3A, RASGEF1B, KRT8P47, FRMD4B, MFSD8, HCAR1, DNAJC24, RPGRIP1L, SPDYE8,
THAP11, ETNK1, GUSBP2, SPDYE3, AL513523.1, DDX5, RPL9P32, SORBS2, VIRMA, NOTO, NBPF11, KIF27, C12orf43, AC005776.1, SNRPGP10, RP11-335E14.1, AL365202.1, BMPR1A, PSME3IP1, INTS6, PHIP, SRGAP3, RP11-820K3.3, STOX2, GTF2H2C_2,
ARMCX3, POLI, FAM231D, CATIP, ZNF835, KRT18P59, SMPDL3A, MFF, TTC21B, RABL2B, RP3-449O17.1, RP11-43F13.1, AKR1B15, NPFFR1, STARD4, ZNF763, MOCS3, TMEM184C, OLA1P3, BBS2, EFCAB3, GALC, NSMCE4A, RARS1P1, IPO5P1,
ANKAR, USP42, AC110926.4, CAMSAP1, HERC2P9, SPDYE9, AC021876.4, CDK17, RP11-762H8.2, PABPC1L, ZNF674, TMEM232, AP006285.1, LRRC63, EFHC1, TTC3, LDHAL6CP, ZNHIT3, DMAC2L, DIS3, RP11-91P24.1, PIN4, GTF2IP7, AC144530.1, RP11-460E7.8,
LRRC37A14P, CEP55, CISD2, ENAH, METTL13, RAD50, BAZ1B, TEX9, ZNF814, C9orf72, ZNF542P, BZW1P1, DTWD1, DNAJC28, CEP78, AKAP9, RPL29P25, PSMA2P2, MRPS31P5, FAM13C, CCDC148, ZNF669, CELP, ALG10B, BTF3L4,
OR8S1, CERKL, OR7D2, L3MBTL4, CCDC184, STK17A, ZNF785, CFAP97D1, SPDYE11, ZNF426, MORN3, WDR17, INSL6, SULT1C5P, ATP5F1AP10, AL513523.2, MTMR2, TTLL13, IZUMO2, PDZD7, KANSL1L, RAD17, LINC02898, NHS, PHKB,
ETFBKMT, DIS3L2, NICN1, RIMKLB, EFCAB6, ZBTB14, ANKRD20A19P, FAS, DAAM1, PCDHB1, DSCC1, ZNF84, WDR73, CTD-2290C23.1, TOR1AIP1, MORF4L1, CTD-2026D20.3, ZNF621, CLK4, NOXRED1, MDM4, AC024560.3, ARMC6, GTF2E1, DELEC1,
PDCL3P4, AC004019.10, SHE, FAM216A, BCL7C, ZNF470, ZNF33A, RPL21P135, IP6K2, ZNF682, LRRC34, AIRE, EDA2R, ADGRD2, ZNF91, COX11, KCNAB3, DRC7, ZNF429, CATSPER2P1, N4BP2L2, ANKRD45, TTC14, RP11-356C4.6, SPATA17,
KIR3DX1, C1orf56, TULP4, NR2C1, FAM221A, RP11-226E21.4, CH17-472G23.2, NEK10, TCTN1, MAP1B, TLK1, HINFP, RLIMP1, VENTXP4, FAXC, RP11-74M13.4, PKD1L2, PTMAP1, ZBTB44, ZNF675, PNISR, HNRNPA1P14, PCDHA10, CHMP1B2P
